Organism: Homo sapiens
Source: Rat Genome Database disease ontology annotations
Evidence codes: EXP inferred from experiment; IAGP association of genotype and phenotype; IEP expression pattern; IMP mutant phenotype; ISO sequence orthology; ISS sequence or structural similarity

Genes annotated directly (42):
- ALG9 (ALG9 alpha-1,2-mannosyltransferase): IAGP from ClinVar PMID:25741868
- ANGPT2 (angiopoietin 2): ISO PMID:16628643
- ANKS6 (ankyrin repeat and sterile alpha motif domain containing 6): EXP from CTD PMID:12089381
- BICC1 (BicC family RNA binding protein 1): ISS from MouseDO
- BRD4 (bromodomain containing 4): EXP from CTD PMID:25877301
- C9 (complement C9): disease progression, IEP PMID:24494798
- CD14 (CD14 molecule): disease progression, IEP PMID:20555320
- CDKN1A (cyclin dependent kinase inhibitor 1A): IEP PMID:17714589
- CFB (complement factor B): disease progression, IEP PMID:24494798
- DKK3 (dickkopf Wnt signaling pathway inhibitor 3): IAGP from ClinVar
- DNAJB11 (DnaJ heat shock protein family (Hsp40) member B11): IAGP from ClinVar; IAGP from ClinVar PMID:25741868
- EDN1 (endothelin 1): IEP PMID:12629276
- FOS (Fos proto-oncogene, AP-1 transcription factor subunit): IEP PMID:16049073
- GANAB (glucosidase II alpha subunit): EXP from CTD; IAGP from ClinVar
- GPBAR1 (G protein-coupled bile acid receptor 1): IEP PMID:28543567
- HAVCR1 (hepatitis A virus cellular receptor 1): ISO PMID:12388382
- IFT140 (intraflagellar transport 140): IAGP from ClinVar PMID:22282595; IAGP from ClinVar PMID:25741868
- IL1RN (interleukin 1 receptor antagonist): IEP PMID:9090470
- ITGA8 (integrin subunit alpha 8): IEP PMID:18277079
- LCN2 (lipocalin 2): IEP PMID:22258321 | disease progression, IEP PMID:20921623
- LOC126859690: IAGP from ClinVar PMID:11919560
- LOC129992813: IAGP from ClinVar PMID:28492532
- LRP2 (LDL receptor related protein 2): ISO PMID:11841627
- LRP5 (LDL receptor related protein 5): susceptibility, IAGP PMID:25920554
- LRP6 (LDL receptor related protein 6): IAGP from ClinVar; IAGP from ClinVar PMID:25741868
- MMP1 (matrix metallopeptidase 1): IEP PMID:10644865
- MMP9 (matrix metallopeptidase 9): IEP PMID:10644865
- MTOR (mechanistic target of rapamycin kinase): IMP PMID:23195001
- MYC (MYC proto-oncogene, bHLH transcription factor): EXP from CTD PMID:25877301; ISO PMID:18356167; ISS from MouseDO
- NPHP3 (nephrocystin 3): ISS from MouseDO
- ONECUT2 (one cut homeobox 2): IAGP from ClinVar
- PITX2 (paired like homeodomain 2): ISO PMID:20926632
- PKD1 (polycystin 1, transient receptor potential channel interacting): EXP from CTD PMID:12089381; IAGP from ClinVar; IAGP from ClinVar PMID:10987650; 22 more | severity, ISO PMID:23064367
- PKD1-AS1 (PKD1 antisense RNA 1): IAGP from ClinVar PMID:25741868
- PKD2 (polycystin 2, transient receptor potential cation channel): EXP from CTD PMID:12089381; IAGP from ClinVar; IAGP from ClinVar PMID:10369752; 26 more | onset, IAGP PMID:22863349
- PKHD1 (PKHD1 ciliary IPT domain containing fibrocystin/polyductin): IAGP from ClinVar; IAGP from ClinVar PMID:15108277; IAGP from ClinVar PMID:15698423; 6 more
- PPARG (peroxisome proliferator activated receptor gamma): EXP from CTD PMID:20210794
- RPS6KB1 (ribosomal protein S6 kinase B1): ISO PMID:16221708
- SERPING1 (serpin family G member 1): disease progression, IEP PMID:24494798
- SLC34A1 (solute carrier family 34 member 1): disease progression, ISO PMID:11004225
- SPP1 (secreted phosphoprotein 1): ISO PMID:20926632
- STAT6 (signal transducer and activator of transcription 6): IEP PMID:16399078

Further genes annotated to more specific terms (2):
ALG5, NEK8

Disease: autosomal dominant polycystic kidney disease
A polycystic kidney disease characterized by the presence of multiple cysts located in the kidney resulting from ciliopathy that disrupts the function of primary cilium, inherited in an autosomal dominant fashion.
Identifier: DOID:898
Synonyms: ADPKD; adult polycystic kidney disease; congenital biliary ectasias
Parent terms: is a autosomal dominant disease; is a polycystic kidney disease
Child terms with annotated genes: polycystic kidney disease 8 (1); polycystic kidney disease 6 (1); polycystic kidney disease 7 (1); polycystic kidney disease 1 (2); polycystic kidney disease 2 (2); polycystic kidney disease 3 (3); polycystic kidney disease 9 (1)
